# positive regulation of phosphatidylcholine biosynthetic process

Organism: Bos taurus
Source: Gene Ontology annotations
Aspect: biological process
Evidence codes: IEA electronic annotation

Any process that activates or increases the frequency, rate or extent of phosphatidylcholine biosynthetic process.

Genes annotated directly (1):
- ACSL3 (acyl-CoA synthetase long chain family member 3): involved in, IEA

Identifier: GO:2001247
Synonyms: positive regulation of phosphatidylcholine anabolism; positive regulation of phosphatidylcholine biosynthesis; positive regulation of phosphatidylcholine formation; positive regulation of phosphatidylcholine synthesis
Parent terms: is a positive regulation of phospholipid biosynthetic process; is a regulation of phosphatidylcholine biosynthetic process
Regulates: positively regulates phosphatidylcholine biosynthetic process
